Organism: Mus musculus
Source: TransmiR v3, ChIP-seq

Level 1: binding at a predicted promoter (144):
mmu-let-7i mmu-mir-101a mmu-mir-101c mmu-mir-1190 mmu-mir-1199 mmu-mir-12180 mmu-mir-12185 mmu-mir-12186 mmu-mir-12187 mmu-mir-12188 mmu-mir-12192 mmu-mir-12193 mmu-mir-12196 mmu-mir-12197 mmu-mir-12201 mmu-mir-12202 mmu-mir-12206 mmu-mir-1249 mmu-mir-126a mmu-mir-126b mmu-mir-128-2 mmu-mir-138-2 mmu-mir-146b mmu-mir-17 mmu-mir-187
mmu-mir-1893 mmu-mir-1898 mmu-mir-18a mmu-mir-1932 mmu-mir-1934 mmu-mir-1945 mmu-mir-1956 mmu-mir-195a mmu-mir-1967 mmu-mir-1970b mmu-mir-1970c mmu-mir-19a mmu-mir-19b-1 mmu-mir-20a mmu-mir-2137 mmu-mir-21a mmu-mir-23b mmu-mir-24-1 mmu-mir-26a-2 mmu-mir-27b mmu-mir-3083b mmu-mir-3100 mmu-mir-330 mmu-mir-338 mmu-mir-339
mmu-mir-3473c mmu-mir-350 mmu-mir-3965 mmu-mir-3968 mmu-mir-496b mmu-mir-497a mmu-mir-497b mmu-mir-505 mmu-mir-5104b mmu-mir-5106 mmu-mir-5113 mmu-mir-5135 mmu-mir-5136 mmu-mir-546 mmu-mir-5615-1 mmu-mir-5615-2 mmu-mir-5620 mmu-mir-5623 mmu-mir-5627 mmu-mir-6236 mmu-mir-6345 mmu-mir-6361 mmu-mir-6374 mmu-mir-6376 mmu-mir-6409
mmu-mir-6546 mmu-mir-681 mmu-mir-687 mmu-mir-688 mmu-mir-6899 mmu-mir-6902 mmu-mir-6917 mmu-mir-6920 mmu-mir-6921 mmu-mir-6922 mmu-mir-6924 mmu-mir-6927 mmu-mir-6935 mmu-mir-6936 mmu-mir-6939 mmu-mir-6943 mmu-mir-695 mmu-mir-6953 mmu-mir-6957 mmu-mir-6963 mmu-mir-6977 mmu-mir-6982 mmu-mir-6995 mmu-mir-7001 mmu-mir-7007
mmu-mir-701 mmu-mir-7012 mmu-mir-702 mmu-mir-7023 mmu-mir-7048 mmu-mir-7054 mmu-mir-7055 mmu-mir-706 mmu-mir-7060 mmu-mir-7063 mmu-mir-707 mmu-mir-7085 mmu-mir-7086 mmu-mir-7087 mmu-mir-7088 mmu-mir-7094-1 mmu-mir-7094-2 mmu-mir-713 mmu-mir-7212 mmu-mir-7216 mmu-mir-7220 mmu-mir-7227 mmu-mir-7231 mmu-mir-7237 mmu-mir-7578
mmu-mir-760 mmu-mir-7656 mmu-mir-7658 mmu-mir-7660 mmu-mir-7666 mmu-mir-7671 mmu-mir-7677 mmu-mir-7687 mmu-mir-7b mmu-mir-8091 mmu-mir-8096 mmu-mir-8099-1 mmu-mir-8105 mmu-mir-8109 mmu-mir-8111 mmu-mir-8120 mmu-mir-874 mmu-mir-92a-1 mmu-mir-92b

Level 2: binding at a promoter supported by high-throughput data (297):
mmu-let-7a-1, mmu-let-7c-1, mmu-let-7d, mmu-let-7f-1, mmu-let-7g, mmu-mir-101b, mmu-mir-103-1, mmu-mir-103-2, mmu-mir-106b, mmu-mir-107, mmu-mir-1191a, mmu-mir-1192, mmu-mir-125b-2, mmu-mir-1291, mmu-mir-1306, mmu-mir-130b, mmu-mir-146a, mmu-mir-147, mmu-mir-148b, mmu-mir-151, mmu-mir-155, mmu-mir-15b, mmu-mir-16-2, mmu-mir-181a-1, mmu-mir-181b-1,
mmu-mir-1839, mmu-mir-1843a, mmu-mir-185, mmu-mir-186, mmu-mir-188, mmu-mir-1892, mmu-mir-1902, mmu-mir-191, mmu-mir-1927, mmu-mir-1929, mmu-mir-1930, mmu-mir-1931, mmu-mir-1936, mmu-mir-1938, mmu-mir-193a, mmu-mir-1943, mmu-mir-1949, mmu-mir-1950, mmu-mir-1951, mmu-mir-1958, mmu-mir-1960, mmu-mir-1962, mmu-mir-1964, mmu-mir-1981, mmu-mir-1b,
mmu-mir-207, mmu-mir-210, mmu-mir-211, mmu-mir-219b, mmu-mir-25, mmu-mir-26b, mmu-mir-2861, mmu-mir-29a, mmu-mir-29b-1, mmu-mir-29b-2, mmu-mir-29c, mmu-mir-301a, mmu-mir-301b, mmu-mir-3057, mmu-mir-3060, mmu-mir-3061, mmu-mir-3062, mmu-mir-3066, mmu-mir-3068, mmu-mir-3076, mmu-mir-3077, mmu-mir-3082, mmu-mir-3084-1, mmu-mir-3084-2, mmu-mir-3091,
mmu-mir-3092, mmu-mir-3094, mmu-mir-3097, mmu-mir-3098, mmu-mir-30c-1, mmu-mir-30d, mmu-mir-30e, mmu-mir-3101, mmu-mir-3103, mmu-mir-32, mmu-mir-320, mmu-mir-326, mmu-mir-33, mmu-mir-331, mmu-mir-340, mmu-mir-342, mmu-mir-343, mmu-mir-345, mmu-mir-3473d, mmu-mir-3473e, mmu-mir-3473f, mmu-mir-3473g, mmu-mir-3474, mmu-mir-3535, mmu-mir-3569,
mmu-mir-3572, mmu-mir-3618, mmu-mir-362, mmu-mir-3960, mmu-mir-3971, mmu-mir-423, mmu-mir-425, mmu-mir-449a, mmu-mir-449b, mmu-mir-449c, mmu-mir-486b, mmu-mir-491, mmu-mir-500, mmu-mir-501, mmu-mir-5100, mmu-mir-5116, mmu-mir-5120, mmu-mir-5121, mmu-mir-5122, mmu-mir-5123, mmu-mir-5125, mmu-mir-5128, mmu-mir-5130, mmu-mir-5131, mmu-mir-5134,
mmu-mir-532, mmu-mir-5616, mmu-mir-5618, mmu-mir-5619, mmu-mir-5621, mmu-mir-5622, mmu-mir-5624, mmu-mir-5625, mmu-mir-574, mmu-mir-6359, mmu-mir-6371, mmu-mir-6391, mmu-mir-6399, mmu-mir-6400, mmu-mir-6407, mmu-mir-6516, mmu-mir-6541, mmu-mir-664, mmu-mir-671, mmu-mir-6769b, mmu-mir-677, mmu-mir-678, mmu-mir-686, mmu-mir-6897, mmu-mir-6898,
mmu-mir-6900, mmu-mir-6903, mmu-mir-6904, mmu-mir-6905, mmu-mir-6907, mmu-mir-6908, mmu-mir-6911, mmu-mir-6913, mmu-mir-6916, mmu-mir-6918, mmu-mir-692-1, mmu-mir-6925, mmu-mir-6928, mmu-mir-6929, mmu-mir-693, mmu-mir-6930, mmu-mir-6931, mmu-mir-6934, mmu-mir-6938, mmu-mir-6942, mmu-mir-6945, mmu-mir-6946, mmu-mir-6947, mmu-mir-6948, mmu-mir-6951,
mmu-mir-6952, mmu-mir-6954, mmu-mir-6956, mmu-mir-6958, mmu-mir-6959, mmu-mir-6960, mmu-mir-6961, mmu-mir-6962, mmu-mir-6964, mmu-mir-6965, mmu-mir-6966, mmu-mir-6967-1, mmu-mir-6967-2, mmu-mir-6968, mmu-mir-697, mmu-mir-6970, mmu-mir-6971, mmu-mir-6976, mmu-mir-6979, mmu-mir-698, mmu-mir-6984, mmu-mir-6987, mmu-mir-6990, mmu-mir-6992, mmu-mir-6993,
mmu-mir-6994, mmu-mir-6997, mmu-mir-6998, mmu-mir-6999, mmu-mir-7002, mmu-mir-7003, mmu-mir-7008, mmu-mir-7009, mmu-mir-7013, mmu-mir-7016, mmu-mir-7019, mmu-mir-7020, mmu-mir-7021, mmu-mir-7022, mmu-mir-7024, mmu-mir-7026, mmu-mir-7028, mmu-mir-7029, mmu-mir-7033, mmu-mir-7034, mmu-mir-7035, mmu-mir-7036a, mmu-mir-7036b, mmu-mir-7037, mmu-mir-7038,
mmu-mir-7039, mmu-mir-704, mmu-mir-7042, mmu-mir-7046, mmu-mir-7049, mmu-mir-705, mmu-mir-7051, mmu-mir-7052, mmu-mir-7053, mmu-mir-7057, mmu-mir-7058, mmu-mir-7061, mmu-mir-7064, mmu-mir-7065, mmu-mir-7068, mmu-mir-7069, mmu-mir-7070, mmu-mir-7071, mmu-mir-7073, mmu-mir-7075, mmu-mir-7079, mmu-mir-7081, mmu-mir-7082, mmu-mir-7084, mmu-mir-7089,
mmu-mir-709, mmu-mir-7090, mmu-mir-7092, mmu-mir-7115, mmu-mir-7116, mmu-mir-7117, mmu-mir-719, mmu-mir-7219, mmu-mir-7225, mmu-mir-7238, mmu-mir-744, mmu-mir-761, mmu-mir-7647, mmu-mir-7648, mmu-mir-7649, mmu-mir-7650, mmu-mir-7652, mmu-mir-7655, mmu-mir-7661, mmu-mir-7663, mmu-mir-7664, mmu-mir-7665, mmu-mir-7670, mmu-mir-7672, mmu-mir-7674,
mmu-mir-7675, mmu-mir-7682, mmu-mir-7a-1, mmu-mir-8092, mmu-mir-8093, mmu-mir-8098, mmu-mir-8100, mmu-mir-8101, mmu-mir-8102, mmu-mir-8103, mmu-mir-8106, mmu-mir-8107, mmu-mir-8108, mmu-mir-8112, mmu-mir-8114, mmu-mir-8115, mmu-mir-8118, mmu-mir-8119, mmu-mir-872, mmu-mir-877, mmu-mir-93, mmu-mir-99a

Transcription factor: Chd4 (chromodomain helicase DNA binding protein 4)
